Gene set: GOMF_CTPASE_ACTIVITY
Species: Mus musculus
Database: MSigDB 2026.2.Mm, GO molecular function
Description: CTPase activity
Exact source: GO:0043273

Members (8):
Abce1, Ddx3x, Entpd1, Entpd2, Entpd3, Entpd4, Entpd7, Ntpcr
